Organism: Mus musculus
Source: Enrichr library WikiPathways 2016
Set type: genes taking part in a curated pathway
Resource: http://www.wikipathways.org/index.php/Download_Pathways

Genes (10):
- Acaca (acetyl-Coenzyme A carboxylase alpha)
- Adipoq (adiponectin, C1Q and collagen domain containing)
- Adipor1 (adiponectin receptor 1)
- Adipor2 (adiponectin receptor 2)
- Cpt1a (carnitine palmitoyltransferase 1a, liver)
- Lep (leptin)
- Lepr (leptin receptor)
- Prkaa1 (protein kinase, AMP-activated, alpha 1 catalytic subunit)
- Prkab1 (protein kinase, AMP-activated, beta 1 non-catalytic subunit)
- Prkag1 (protein kinase, AMP-activated, gamma 1 non-catalytic subunit)

Gene list: Leptin and adiponectin Mus musculus WP683
